autosomal recessive spinocerebellar ataxia 18
Drosophila melanogaster, Alliance of Genome Resources disease annotations

An autosomal recessive cerebellar ataxia that is characterized by delayed psychomotor development, severely impaired gait due to cerebellar ataxia, ocular movement abnormalities, and intellectual disability and that has material basis in homozygous mutation in the GRID2 gene on chromosome 4q22.

Identifier: DOID:0080042
Synonyms: SCAR18
Parent terms: is a autosomal recessive cerebellar ataxia
Evidence codes: IEA electronic annotation

Associated genes (2):
- Ir8a (Ionotropic receptor 8a): implicated via orthology, IEA based on GRID2 (Hsa)
- Ir25a (Ionotropic receptor 25a): implicated via orthology, IEA based on GRID2 (Hsa), Grid2 (Mmu)
